protein modification by small protein conjugation
Rattus norvegicus, Gene Ontology annotations

A protein modification process in which one or more groups of a small protein, such as ubiquitin or a ubiquitin-like protein, are covalently attached to a target protein.

Identifier: GO:0032446
Parent terms: is a protein modification by small protein conjugation or removal
Child terms with annotated genes: protein ubiquitination (538); protein sumoylation (29); ISG15-protein conjugation (5); protein urmylation (3); protein neddylation (9); protein ufmylation (6)
Aspect: biological process
Further genes annotated only to more specific terms: 580
Evidence codes: IBA biological aspect of ancestor; IEA electronic annotation; ISO sequence orthology

Genes annotated directly (4):
- Atg10 (autophagy related 10): involved in, ISO
- Uba2 (ubiquitin-like modifier activating enzyme 2): involved in, IEA
- Uba7 (ubiquitin-like modifier activating enzyme 7): involved in, IEA
- Atg7 (autophagy related 7): acts upstream of or within, ISO | involved in, IBA
